hsa-miR-191-3p
Homo sapiens, Enrichr library miRTarBase 2017

Set type: experimentally supported targets of a microRNA
Resource: http://mirtarbase.mbc.nctu.edu.tw/

Genes (25):
- DMKN (dermokine)
- GABPAP1 (GABPA pseudogene 1)
- HMGB1 (high mobility group box 1)
- LINC01556 (long independently transcribed non-coding RNA 1556)
- FCRL2 (Fc receptor like 2)
- MTX3 (metaxin 3)
- MAPK8IP1 (mitogen-activated protein kinase 8 interacting protein 1)
- IFNK (interferon kappa)
- MED18 (mediator complex subunit 18)
- TRAF7 (TNF receptor associated factor 7)
- ACTB (actin beta)
- GABPB1 (GA binding protein transcription factor subunit beta 1)
- TBC1D9B (TBC1 domain family member 9B)
- ZNF557 (zinc finger protein 557)
- MIDN (midnolin)
- SURF4 (surfeit 4)
- MAP7D1 (MAP7 domain containing 1)
- PTK6 (protein tyrosine kinase 6)
- ENPP5 (ectonucleotide pyrophosphatase/phosphodiesterase family member 5)
- SSTR2 (somatostatin receptor 2)
- XPNPEP3 (X-prolyl aminopeptidase 3)
- LARP4B (La ribonucleoprotein 4B)
- DPY19L3 (dpy-19 like C-mannosyltransferase 3)
- RPL7L1 (ribosomal protein L7 like 1)
- PDE12 (phosphodiesterase 12)
